microRNA set: AUGUGUA
Species: Rattus norvegicus
Database: miEAA, miRBase Seed family mature

microRNAs (1):
rno-miR-511-3p
